Gene list: antigen binding
Species: Homo sapiens
Database: Harmonizome dataset GO Molecular Function Annotations 2015
Description: Interacting selectively and non-covalently with an antigen, any substance which is capable of inducing a specific immune response and of reacting with the products of that response, the specific antibody or specifically sensitized T-lymphocytes, or both. Binding may counteract the biological activity of the antigen. (Gene Ontology, GO_0003823)
Link: http://amigo.geneontology.org/amigo/term/GO:0003823
Set type: molecular function

Genes (71):
- ANXA11 (annexin A11)
- ATP1B1 (ATPase Na+/K+ transporting subunit beta 1)
- AZGP1 (alpha-2-glycoprotein 1, zinc-binding)
- CD1A (CD1a molecule)
- CD1B (CD1b molecule)
- CD1C (CD1c molecule)
- CD1D (CD1d molecule)
- CD1E (CD1e molecule)
- CD209 (CD209 molecule)
- CD40 (CD40 molecule)
- CD74 (CD74 molecule)
- CD81 (CD81 molecule)
- CLEC4M (C-type lectin domain family 4 member M)
- DHCR24 (24-dehydrocholesterol reductase)
- FCGRT (Fc gamma receptor and transporter)
- FCN2 (ficolin 2)
- FCN3 (ficolin 3)
- GP2 (glycoprotein 2)
- HFE (homeostatic iron regulator)
- HLA-DMB (major histocompatibility complex, class II, DM beta)
- HLA-DOA (major histocompatibility complex, class II, DO alpha)
- HLA-DOB (major histocompatibility complex, class II, DO beta)
- HLA-DPA1 (major histocompatibility complex, class II, DP alpha 1)
- HLA-DPB1 (major histocompatibility complex, class II, DP beta 1)
- HLA-DQB1 (major histocompatibility complex, class II, DQ beta 1)
- HLA-DRA (major histocompatibility complex, class II, DR alpha)
- HLA-DRB1 (major histocompatibility complex, class II, DR beta 1)
- HLA-DRB3 (major histocompatibility complex, class II, DR beta 3)
- HLA-DRB5 (major histocompatibility complex, class II, DR beta 5)
- HLA-E (major histocompatibility complex, class I, E)
- HLA-F (major histocompatibility complex, class I, F)
- HLA-G (major histocompatibility complex, class I, G)
- HSP90AA1 (heat shock protein 90 alpha family class A member 1)
- HSP90AB1 (heat shock protein 90 alpha family class B member 1)
- HSPA8 (heat shock protein family A (Hsp70) member 8)
- IL7R (interleukin 7 receptor)
- JCHAIN (joining chain of multimeric IgA and IgM)
- KIR2DL3 (killer cell immunoglobulin like receptor, two Ig domains and long cytoplasmic tail 3)
- KLRC1 (killer cell lectin like receptor C1)
- KLRC2 (killer cell lectin like receptor C2)
- KLRD1 (killer cell lectin like receptor D1)
- LAG3 (lymphocyte activating 3)
- LCK (LCK proto-oncogene, Src family tyrosine kinase)
- LILRA1 (leukocyte immunoglobulin like receptor A1)
- LILRA2 (leukocyte immunoglobulin like receptor A2)
- LILRA3 (leukocyte immunoglobulin like receptor A3)
- LILRB4 (leukocyte immunoglobulin like receptor B4)
- MAML1 (mastermind like transcriptional coactivator 1)
- MICA (MHC class I polypeptide-related sequence A)
- MICB (MHC class I polypeptide-related sequence B)
- MR1 (major histocompatibility complex, class I-related)
- MS4A1 (membrane spanning 4-domains A1)
- PKM (pyruvate kinase M1/2)
- PPP2R1A (protein phosphatase 2 scaffold subunit Aalpha)
- RAET1E (retinoic acid early transcript 1E)
- RAET1G (retinoic acid early transcript 1G)
- RAET1L (retinoic acid early transcript 1L)
- SLAMF1 (signaling lymphocytic activation molecule family member 1)
- SLC7A5 (solute carrier family 7 member 5)
- SLC7A8 (solute carrier family 7 member 8)
- SLC7A9 (solute carrier family 7 member 9)
- SPON2 (spondin 2)
- TAP1 (transporter 1, ATP binding cassette subfamily B member)
- TAPBP (TAP binding protein)
- TGFB1 (transforming growth factor beta 1)
- TOPORS (TOP1 binding arginine/serine rich protein, E3 ubiquitin ligase)
- TSPAN4 (tetraspanin 4)
- ULBP1 (UL16 binding protein 1)
- ULBP2 (UL16 binding protein 2)
- ULBP3 (UL16 binding protein 3)
- YWHAE (tyrosine 3-monooxygenase/tryptophan 5-monooxygenase activation protein epsilon)
